# Eosinophilia

Organism: Homo sapiens
Source: DisGeNET, all sources
Class: Disease or Syndrome

Score 0.3 or more (8):
IL5, RAG2, GATA3, TLR4, TLR2, IL6ST, MYD88, SHARPIN

Score 0.1 to 0.3 (59):
- CYBA (cytochrome b-245 alpha chain)
- KNG1 (kininogen 1)
- PDGFRA (platelet derived growth factor receptor alpha)
- PDGFRB (platelet derived growth factor receptor beta)
- KIT (KIT proto-oncogene, receptor tyrosine kinase)
- FAS (Fas cell surface death receptor)
- FASLG (Fas ligand)
- ELANE (elastase, neutrophil expressed)
- STAT3 (signal transducer and activator of transcription 3)
- ZAP70 (zeta chain of T cell receptor associated protein kinase 70)
- FOXP3 (forkhead box P3)
- ADA (adenosine deaminase)
- CAPN3 (calpain 3)
- CASP10 (caspase 10)
- CD3D (CD3 delta subunit of T-cell receptor complex)
- CD3E (CD3 epsilon subunit of T-cell receptor complex)
- CD247 (CD247 molecule)
- CSF2 (colony stimulating factor 2)
- ETV6 (ETS variant transcription factor 6)
- EXTL3 (exostosin like glycosyltransferase 3)
- FANCB (FA complementation group B)
- GFI1 (growth factor independent 1 transcriptional repressor)
- HLA-DRB1 (major histocompatibility complex, class II, DR beta 1)
- IL2RG (interleukin 2 receptor subunit gamma)
- IL4 (interleukin 4)
- IL7R (interleukin 7 receptor)
- IL13 (interleukin 13)
- LIG4 (DNA ligase 4)
- PGM3 (phosphoglucomutase 3)
- PRKCD (protein kinase C delta)
- RAG1 (recombination activating 1)
- RMRP (RNA component of mitochondrial RNA processing endoribonuclease)
- CCL11 (C-C motif chemokine ligand 11)
- CCL24 (C-C motif chemokine ligand 24)
- SRSF2 (serine and arginine rich splicing factor 2)
- SRP54 (signal recognition particle 54)
- ADAM17 (ADAM metallopeptidase domain 17)
- IKBKG (inhibitor of nuclear factor kappa B kinase regulatory subunit gamma)
- RBM8A (RNA binding motif protein 8A)
- RASGRP1 (RAS guanyl releasing protein 1)
- TCIRG1 (T cell immune regulator 1, ATPase H+ transporting V0 subunit a3)
- CCL26 (C-C motif chemokine ligand 26)
- POSTN (periostin)
- SLC27A4 (solute carrier family 27 member 4)
- POMP (proteasome maturation protein)
- TET2 (tet methylcytosine dioxygenase 2)
- CHD7 (chromodomain helicase DNA binding protein 7)
- BTNL2 (butyrophilin like 2)
- DCLRE1C (DNA cross-link repair 1C)
- IL25 (interleukin 25)
- BCL11B (BCL11 transcription factor B)
- FIP1L1 (factor interacting with PAPOLA and CPSF1)
- DOCK8 (dedicator of cytokinesis 8)
- CARD11 (caspase recruitment domain family member 11)
- IL33 (interleukin 33)
- SLC46A1 (solute carrier family 46 member 1)
- ASXL1 (ASXL transcriptional regulator 1)
- COPD (Pulmonary disease, chronic obstructive, severe early-onset)
- RNU4ATAC (RNA, U4atac small nuclear)

Score below 0.1, mostly text-mined (258):
FGFR1, MYDGF, CCR3, IL6, IL9, IL10, IL17A, MYH11, RNASE3, CCL17, STAT6, ABL1, BCR, CEL, IL3, IL18, JAK2, RRBP1, FEV, TSLP, AHR, IFNA1, IFNA13, IFNG, IL2RA,
CXCL8, CCL5, TNF, EPX, IL33R, SLC27A5, IL22, PARP9, CCDC88C, SFTPA2, CRP, ESR1, FLT3, GATA2, IFNB1, IL1A, IL1B, IL2, IL5RA, IL15, ISG20, LGALS9, MBL2, MPO, MTHFR,
MYB, NOS2, SCNN1B, CCL13, SFTPD, SPP1, STAT5B, TGFB1, TP63, EBI3, PTGDR2, QPCT, DERL1, CEP85L, MIR21, AOC1, ACTB, PARP1, ANPEP, AR, ARG1, ATP12A, ATP4A, BCL2, BCL6,
BDNF, BRAF, RUNX1, CBFA2T3, CBFB, FLVCR2, CD1D, CD2, CD4, CD80, CD86, CLCA1, CCR1, CCR4, CNR2, MAP3K8, COX8A, CPOX, CRK, CRYGC, MAPK14, CSF3, CTLA4, CTNND2, CYP2C19,
DRD2, EIF4EBP1, F2, FABP4, FAP, FKBP4, FKBP5, FLG, FLNC, GATA1, GCG, GLP1R, GOLGB1, GPT, GRB2, NR3C1, HMGB1, SLC29A2, HES1, HSPG2, NDST1, HTC2, TNC, ICAM1, ICAM3,
IFNA2, IFNGR1, IGH, IGHE, IL4R, IL11, IL15RA, CXCL10, KLHL27, IRF3, IRF7, ITGAM, ITGB7, LAMC2, LEP, LTBR, KMT2A, MMP1, MMP12, MYH9, NFATC2, NFE2L2, NOS1, NUMA1, P2RX4,
PCM1, PDCD1, ABCB1, SERPINB10, PLA2G5, PPARG, PTPA, MAPK1, MAPK3, MAP2K3, LGMN, PTGDR, PTGDS, PTGS2, RAB27A, RARS1, RBMY1A1, RNASE2, S100A4, S100A12, SCN1A, CCL3, SDC2, SELL, SLC6A3,
STAT5A, TAC1, TRBV20OR9-2, THY1, NKX2-1, TP53BP1, TWIST1, TNFSF4, VCAM1, VDR, WT1, EOS, AIMP2, ARHGEF5, TNFSF14, TNFRSF10C, IL18R1, TIMELESS, TRIP11, COX5A, GRAP2, IL27RA, TRAF4, HS2ST1, CCP110,
SH2B3, CLEC10A, AHSA1, PDPN, CXCR6, RRAGA, TRAF3IP2, CPSF4, CNTRL, ACOT7, IKZF2, ICOSLG, RNF19A, POLDIP2, CHIC2, HAVCR1, FOXP1, IL37, HPGDS, DBNL, CRNN, MBL3P, RTEL1, IL17D, ETNK1,
CTNNBL1, LTB4R2, IL21, IGAN1, CRLF2, PDF, LRRC31, LPCAT1, TET1, HAVCR2, DTD1, ORMDL3, IL17F, NLRP3, SLC25A25, CD200R1, WDR36, CD300LF, IFNLR1, OXER1, CRYGEP, FLCN, THSD7A, IL27, TAC4,
OR10A4, NANOS2, RBMY2DP, RBMY1D, MIR221, MIR223, MIR619, MIR4486

UMLS: C0014457
